Organism: Homo sapiens
Source: Enrichr library PFOCR Pathways 2023
Set type: genes read from a pathway figure of a published paper
Resource: https://pfocr.wikipathways.org/

Genes (11):
- BAD (BCL2 associated agonist of cell death)
- CRKL (CRK like proto-oncogene, adaptor protein)
- FLNC (filamin C)
- ILK (integrin linked kinase)
- PAF1 (PAF1 component of Paf1/RNA polymerase II complex)
- PTEN (phosphatase and tensin homolog)
- RHOH (ras homolog family member H)
- ROCK2 (Rho associated coiled-coil containing protein kinase 2)
- SHC4 (SHC adaptor protein 4)
- SHE (Src homology 2 domain containing E)
- VEGFA (vascular endothelial growth factor A)

Gene set: PMC6097464 SF10
Study: PMC6097464
